Set: PMC3174208__F1
Species: Homo sapiens
Database: Harmonizome dataset PFOCR Pathway Figure Associations 2024
Description: Comprehensive Association Analysis of Homocysteine Metabolic Pathway Genes in Singaporean Chinese with Ischemic Stroke (Pathway Figure Optical Character Recognition, )
Study: PMC3174208
Link: https://pfocr.wikipathways.org/figures/PMC3174208__F1.html
Set type: pathway
Association: protein-pathway associations extracted from figures in published literature
Measurement: association by literature curation

Genes (22):
- AHCY (adenosylhomocysteinase)
- AMD1 (adenosylmethionine decarboxylase 1)
- BHMT (betaine--homocysteine S-methyltransferase)
- CBS (cystathionine beta-synthase)
- CHDH (choline dehydrogenase)
- CTH (cystathionine gamma-lyase)
- DHFR (dihydrofolate reductase)
- FOLR1 (folate receptor alpha)
- MAT1A (methionine adenosyltransferase 1A)
- MTHFD1 (methylenetetrahydrofolate dehydrogenase, cyclohydrolase and formyltetrahydrofolate synthetase 1)
- MTHFD2 (methylenetetrahydrofolate dehydrogenase (NADP+ dependent) 2, methenyltetrahydrofolate cyclohydrolase)
- MTHFR (methylenetetrahydrofolate reductase)
- MTR (5-methyltetrahydrofolate-homocysteine methyltransferase)
- MTRR (5-methyltetrahydrofolate-homocysteine methyltransferase reductase)
- NNMT (nicotinamide N-methyltransferase)
- PON1 (paraoxonase 1)
- SHMT1 (serine hydroxymethyltransferase 1)
- SHMT2 (serine hydroxymethyltransferase 2)
- SLC19A1 (solute carrier family 19 member 1)
- TCN1 (transcobalamin 1)
- TCN2 (transcobalamin 2)
- TYMS (thymidylate synthetase)
